# response to copper ion (GO:0046688)

Organism: Mus musculus
Source: miEAA, GO Annotations indirect mature

microRNAs (34):
mmu-miR-340-5p, mmu-miR-466o-3p, mmu-miR-301b-3p, mmu-miR-466g, mmu-miR-717, mmu-miR-466f-3p, mmu-miR-466c-3p, mmu-miR-124-3p, mmu-miR-5119, mmu-miR-223-3p, mmu-miR-362-3p, mmu-miR-129-5p, mmu-miR-674-5p, mmu-miR-9-5p, mmu-miR-425-5p, mmu-miR-758-3p, mmu-miR-466p-3p, mmu-miR-434-3p, mmu-miR-1298-5p, mmu-miR-203-3p, mmu-miR-3097-3p, mmu-miR-149-5p, mmu-miR-466m-3p, mmu-miR-3071-5p, mmu-miR-466b-3p,
mmu-miR-1947-5p, mmu-miR-329-3p, mmu-miR-3473d, mmu-miR-15a-5p, mmu-miR-712-5p, mmu-miR-1b-5p, mmu-miR-181a-5p, mmu-miR-3066-5p, mmu-miR-453
